Organism: Mus musculus
Source: MSigDB 2026.2.Mm, GO biological process

Members (7):
Apoe, App, Cfl1, Fyn, Grin2b, Grin3a, Prnp

Set: GOBP_NEGATIVE_REGULATION_OF_DENDRITIC_SPINE_MAINTENANCE
negative regulation of dendritic spine maintenance
Exact source: GO:1902951
